# T-helper 1 cell lineage commitment

Organism: Homo sapiens
Source: Gene Ontology annotations
Aspect: biological process
Evidence codes: IDA direct assay; IEA electronic annotation; ISS sequence or structural similarity

The process in which a CD4-positive, alpha-beta T cell becomes committed to becoming a T-helper 1 cell, a CD4-positive, alpha-beta T cell specialized to promote immunological processes often associated with resistance to intracellular bacteria, fungi, and protozoa, and pathological conditions such as arthritis.

Genes annotated directly (3):
- MTOR (mechanistic target of rapamycin kinase): involved in, IEA
- SPN (sialophorin): involved in, IDA PMID:18036228
- TBX21 (T-box transcription factor 21): involved in, ISS; IEA

Identifier: GO:0002296
Synonyms: T-helper 1 cell fate commitment; Th1 cell lineage commitment; Th1 fate commitment
Parent terms: is a T-helper cell lineage commitment; part of T-helper 1 cell differentiation
